Gene list: PMC10363146-41598 2023 38681 MOESM1 ESM.pdf-464-GMEB1 GMEB1
Species: Homo sapiens
Database: Enrichr library Rummagene transcription factors
Study: PMC10363146
Set type: gene sets mined from supplementary tables of open-access papers
Resource: https://rummagene.com/

Genes (16):
- BMX (BMX non-receptor tyrosine kinase)
- PLK3 (polo like kinase 3)
- ST6GALNAC1 (ST6 N-acetylgalactosaminide alpha-2,6-sialyltransferase 1)
- YES1 (YES proto-oncogene 1, Src family tyrosine kinase)
- ADAMTS1 (ADAM metallopeptidase with thrombospondin type 1 motif 1)
- NFYA (nuclear transcription factor Y subunit alpha)
- KHDRBS1 (KH RNA binding domain containing, signal transduction associated 1)
- S1PR3 (sphingosine-1-phosphate receptor 3)
- HCFC2 (host cell factor C2)
- SIRT1 (sirtuin 1)
- NOP58 (NOP58 ribonucleoprotein)
- TRPM6 (transient receptor potential cation channel subfamily M member 6)
- NOTCH4 (notch receptor 4)
- NUP153 (nucleoporin 153)
- EPHA2 (EPH receptor A2)
- RIC8B (RIC8 guanine nucleotide exchange factor B)
